Disease: autosomal dominant intellectual developmental disorder 6
Species: Xenopus laevis
Database: Alliance of Genome Resources disease annotations
Description: An autosomal dominant intellectual developmental disorder that has material basis in an autosomal dominant mutation of the GRIN2B gene on chromosome 12p13.1.
Identifier: DOID:0070036
Synonyms: autosomal dominant intellectual developmental disorder 6, with or without seizures; autosomal dominant mental retardation 6; autosomal dominant mental retardation 6, with or without seizures; autosomal dominant non-syndromic intellectual disability 6; INTELLECTUAL DISABILITY, AUTOSOMAL DOMINANT 6; MRD6
Parent terms: is a autosomal dominant intellectual developmental disorder; is a visual epilepsy
Evidence codes: IEA electronic annotation

Associated genes (1):
- grin2b.L (glutamate receptor, ionotropic, N-methyl D-aspartate 2B L homeolog): implicated via orthology, IEA based on GRIN2B (Hsa)
